Organism: Danio rerio
Source: Alliance of Genome Resources disease annotations
Evidence codes: IEA electronic annotation

Associated genes (2):
- chrnb1 (cholinergic receptor nicotinic beta 1 subunit): implicated via orthology, IEA based on CHRNB1 (Hsa)
- chrnb1l (cholinergic receptor, nicotinic, beta 1 (muscle) like): implicated via orthology, IEA based on CHRNB1 (Hsa)

Disease: congenital myasthenic syndrome 2A
A congenital myasthenic syndrome characterized by autosomal dominant inheritance of postsynaptic neuromuscular junction defects, early-onset progressive muscle weakness, and prolonged opening and activity of the acetylcholine receptor channel that has material basis in heterozygous mutation in the CHRNB1 gene on chromosome 17p13.
Identifier: DOID:0110681
Synonyms: CMS2A; CMS IIA; congenital myasthenic syndrome 2A slow-channel
Parent terms: is a autosomal dominant disease; is a congenital myasthenic syndrome
